positive regulation of ureteric bud formation
Gallus gallus, Gene Ontology annotations

Any process that increases the rate or extent of the developmental process pertaining to the initial formation of the ureteric bud from the Wolffian duct.

Identifier: GO:0072107
Parent terms: is a regulation of ureteric bud formation; is a positive regulation of animal organ morphogenesis; is a positive regulation of epithelial tube formation
Regulates: positively regulates ureteric bud formation
Aspect: biological process
Evidence codes: IEA electronic annotation; ISS sequence or structural similarity

Genes annotated directly (3):
- GDNF (glial cell derived neurotrophic factor): involved in, IEA
- GATA3 (GATA binding protein 3): involved in, ISS; IEA
- SIX5 (SIX homeobox 5): involved in, IEA
